# isomerase activity

Organism: Candida tropicalis MYA-3404
Source: Gene Ontology annotations
Aspect: molecular function
Evidence codes: IEA electronic annotation

Catalysis of the geometric or structural changes within one molecule. Isomerase is the systematic name for any enzyme of EC class 5.

Genes annotated directly: enables, IEA (4):
- CTRG_05375 (glucose-6-phosphate 1-epimerase)
- ESS1 (peptidylprolyl isomerase)
- GAL10 (bifunctional UDP-glucose 4-epimerase/aldose 1-epimerase)
- PDI1 (protein disulfide isomerase)

Further genes annotated to more specific terms (121):
ADE2, AGM1, ARO7, CHR1, CPR3, CTRG_00121, CTRG_00442, CTRG_00518, CTRG_00522, CTRG_00802, CTRG_00840, CTRG_01105, CTRG_01117, CTRG_01564, CTRG_01598, CTRG_01745, CTRG_01943, CTRG_02126, CTRG_02138, CTRG_02156, CTRG_02179, CTRG_02323, CTRG_02428, CTRG_02434, CTRG_02493,
CTRG_02517, CTRG_02518, CTRG_02522, CTRG_02653, CTRG_02669, CTRG_02670, CTRG_02675, CTRG_02798, CTRG_02807, CTRG_02810, CTRG_02886, CTRG_02970, CTRG_03126, CTRG_03289, CTRG_03556, CTRG_03653, CTRG_03681, CTRG_03731, CTRG_03749, CTRG_03773, CTRG_03852, CTRG_03994, CTRG_04113, CTRG_04156, CTRG_04192,
CTRG_04346, CTRG_04604, CTRG_04789, CTRG_04792, CTRG_04945, CTRG_05135, CTRG_05358, CTRG_05613, CTRG_05680, CTRG_05883, CTRG_06082, CYP1, CYP5, DBP2, DBP3, DBP5, DBP7, DBP8, DED1, DHH1, DUR1,2, ERG2, ERG7, FAL1, GAR1,
GPM1, GPM2, HAS1, HCA4, HMI1, IDI1, INO1, ISW2, KAR3, KIP1, KIP2, KIP3, KIP4, MAK5, MPH1, MSS116, NAM7, PGI1, PGM2, PIF1, PMI1, PMM1, PRP22, PRP5, PUS4,
PUS7, RAD16, RAD3, RAD54, RBP1, RDH54, RKI1, RVB2, SEN1, SGS1, SKI2, SNF2, SPB4, SUB2, SUV3, SWR1, TIF, TOP1, TOP2, TPI1, TRP1

Identifier: GO:0016853
Parent terms: is a catalytic activity
Child terms with annotated genes: racemase and epimerase activity (2); cis-trans isomerase activity (11); intramolecular oxidoreductase activity (9); intramolecular transferase activity (18); intramolecular lyase activity (1); macromolecular conformation isomerase activity (82)
